Transcription factor: ZBTB8B (zinc finger and BTB domain containing 8B)
Species: Homo sapiens
Database: ChEA3 tissue library, other lower GI
Content: genes co-expressed with the factor in samples of this tissue

Co-expressed genes (300):
UPF2 C15orf40 SLC35E3 ORC6 LARP1B SYAP1 PNPT1 PHACTR4 RSRC2 TRAPPC2 CEP104 SNX22 DYNC1I2 C5AR2 NSRP1 RASEF YIPF4 ZBTB8A ZMYND8 NEK5 ZNF556 CNR2 TSLIG3C TRIM73 AC073065.3
DDX46 GOSR1 ZRSR2 P2RX5-TAX1BP3 CFAP251 C17orf75 ZNF383 SDCCAG8 LRTOMT EIF5B TRIM72 METTL21A RSPH3 NUBPL ZNF665 GDPGP1 CWF19L2 GIGYF2 SPRYD4 MCF2L2 DYNC2I1 DNAAF1 SRGAP1 FAM133B ZNF8
NRDE2 CTRC GARRE1 POLR2J3 ZNF7 MAGI1 GBP1P1 WHAMM SGO2 EXPH5 TMEM192 AHI1 ARHGAP8 CA5A ZNF26 LTBR USHBP1 STPG1 GFOD2 SCAND2P IFT54 CSPP1 WDR31 PRRG3 BBOF1
GEMIN6 SH2D3A CD200 HINFP FRMPD1 CHST12 CWC25 MPHOSPH8 MGC2752 AP006285.1 AP006285.2 ZNF382 VASH2 HRK RNPC3 RFC1 CDK11A ANKS3 KLK11 ZC3H13 STMND1 HOXB7 MITD1 RP11-124D2.7 GTF2IRD2
YTHDC1 METTL2B ZNF791 ERICH1 AC074019.2 DUSP28 IHO1 ZNF554 PPP5D1P CRX GGCX TAF1D CACNA1A MTRNR2L4 HEBP2 KNOP1 NANOG GPAA1P2 TMEM161B CDHR4 DOCK8-AS1 NARF KCNK6 AC069542.1 RBM22P2
MMACHC CFAP97D1 RNFT2 SELENOS SLC36A2 MTDH CABYR RPL32P3 METAP2 EFCAB11 RAD9A ATP5ME RASGRP3 DLEC1 SNRNP27 WDR70 ANKRD11 MEMO1 MTO1 TBX6 CIMIP5 SLC35E1 RP4-701O16.5 CFAP221 SAG
CCDC191 ZNF567 FAM221A RALBP1 FBXO36 ZDHHC24 TBCCD1 RHEX SYF2 CFAP53 CHAF1B PFDN1 LDLRAD2 OPA3 HNRNPM XPNPEP3 TRAPPC5 ZNF774 SMARCA4 SLTM AC110926.4 CMTM7 DMKN TLCD2 ZNF713
MAPK9 FHAD1 PRR34 CAPS HMGB1P39 HMGB1P5 CERS5 CFAP276 RP11-680E19.1 CMB9-22P13.1 TMEM266 NEK8 RP11-229P13.2 EMX2 PUS1 MRNIP RSBN1L ZNF793 MT-ND3 RP11-111M22.2 CABP4 LRRC2 TCF23 C3orf62 GMEB1
GPR12 CACNG8 DNAL1 POLR1C ZNF506 AAK1 ATP1A4 RSRC1 NWD1 ZBTB25 KCNJ5 MTCO2P22 ZNF101 TRMT10B MEFV CICP27 LIN52 SH2D4A ZNF321P TRUB2 ORMDL2 BRD3 NPFFR1 SYTL1 AC016712.1
STAG3L2 SCRG1 FAM227A AC111200.2 PRP4K ANKRD18A CETN2 ZNF688 SVIP SMARCC1 PGBD4 ARHGEF35 NDUFV3 CFDP1 CCDC174 GATD1 RAB13 NMNAT1 HCAR1 FAM177A1 NMT1 TMA7 EIF2S2 ORAI2 VPS53
DENND6B CCL14 HOATZ SKA1 CDK11B LRRC69 ADAMTS6 NHERF2 GADD45GIP1 H2BC26 C1orf35 CCL16 HSPA4L FTLP6 ZNF302 PEX26 DDX27 TPPP3 DNAJC7 BTBD7P1 UQCRHL PAAF1 ZNF396 MANSC1 PRXL2C
XRRA1 ZNF283 TMEM134 RP11-570L14.1 PTGES3L ELOCP33 KIF6 AFMID TMEM213 TMEM156 SLC25A35 MPLKIP DRAXIN POLN SYNE4 HRH4 AC025335.1 POLR1G ECI1 MNAT1 AP1M1 PLIN5 SLAMF6 E2F3P2 TSLIG1
